Compound: enprostil
Species: Homo sapiens
Database: DrugCentral

Targets (5):
- PTGER1 (prostaglandin E receptor 1): pEC50 7.5; gpcr
- PTGER3 (prostaglandin E receptor 3): pEC50 7.9; gpcr
- PTGER4 (prostaglandin E receptor 4): agonist; pKi 7.4; gpcr
- PTGFR (prostaglandin F receptor): agonist; pKi 7.1; gpcr
- PTGIR (prostaglandin I2 receptor): gpcr
